Organism: Canis lupus familiaris
Source: Gene Ontology annotations
Aspect: cellular component
Evidence codes: IEA electronic annotation

Genes annotated directly: part of, IEA (25):
- AP1B1 (adaptor related protein complex 1 subunit beta 1)
- AP1G2 (adaptor related protein complex 1 subunit gamma 2)
- AP1S1 (adaptor related protein complex 1 subunit sigma 1)
- AP1S2 (adaptor related protein complex 1 subunit sigma 2)
- AP2A1 (adaptor related protein complex 2 subunit alpha 1)
- AP2A2 (adaptor related protein complex 2 subunit alpha 2)
- AP2B1 (adaptor related protein complex 2 subunit beta 1)
- AP2S1 (adaptor related protein complex 2 subunit sigma 1)
- AP3B1 (adaptor related protein complex 3 subunit beta 1)
- AP3B2 (adaptor related protein complex 3 subunit beta 2)
- AP3D1 (adaptor related protein complex 3 subunit delta 1)
- AP3S1 (adaptor related protein complex 3 subunit sigma 1)
- AP3S2 (adaptor related protein complex 3 subunit sigma 2)
- AP4B1 (adaptor related protein complex 4 subunit beta 1)
- AP4E1 (adaptor related protein complex 4 subunit epsilon 1)
- CHMP2A (charged multivesicular body protein 2A)
- CHMP4A (charged multivesicular body protein 4A)
- CLTC (clathrin heavy chain)
- COPA
- COPB1
- COPB2
- COPG1
- COPG2
- LOC119868747 (AP-1 complex subunit sigma-2-like)
- PHLPP2 (PH domain and leucine rich repeat protein phosphatase 2)

Further genes annotated to more specific terms (57):
- A0A8I3MXM5
- AFTPH (aftiphilin)
- AP1M1 (adaptor related protein complex 1 subunit mu 1)
- AP1M2 (adaptor related protein complex 1 subunit mu 2)
- AP2M1 (adaptor related protein complex 2 subunit mu 1)
- AP3M1 (adaptor related protein complex 3 subunit mu 1)
- AP3M2 (adaptor related protein complex 3 subunit mu 2)
- AP4M1 (adaptor related protein complex 4 subunit mu 1)
- AP4S1 (adaptor related protein complex 4 subunit sigma 1)
- AP5B1 (adaptor related protein complex 5 subunit beta 1)
- AP5M1 (adaptor related protein complex 5 subunit mu 1)
- AP5S1 (adaptor related protein complex 5 subunit sigma 1)
- AP5Z1 (adaptor related protein complex 5 subunit zeta 1)
- ARCN1 (archain 1)
- BAIAP2L2 (BAR/IMD domain containing adaptor protein 2 like 2)
- CLBA1 (clathrin binding box of aftiphilin containing 1)
- CLINT1 (clathrin interactor 1)
- CLTA (clathrin light chain A)
- CLTB (clathrin light chain B)
- CLTCL1 (clathrin heavy chain like 1)
- COPE
- COPZ1
- COPZ2
- DIPK2A (divergent protein kinase domain 2A)
- ENTHD1 (ENTH domain containing 1)
- EPN1 (epsin 1)
- EPN2 (epsin 2)
- EPN3 (epsin 3)
- EPS15 (epidermal growth factor receptor pathway substrate 15)
- EPS15L1 (epidermal growth factor receptor pathway substrate 15 like 1)
- FCHO1 (FCH and mu domain containing endocytic adaptor 1)
- FCHO2 (FCH and mu domain containing endocytic adaptor 2)
- KCNQ5 (potassium voltage-gated channel subfamily Q member 5)
- NECAP1 (NECAP endocytosis associated 1)
- NECAP2 (NECAP endocytosis associated 2)
- PEF1 (penta-EF-hand domain containing 1)
- SAR1A (secretion associated Ras related GTPase 1A)
- SAR1B (secretion associated Ras related GTPase 1B)
- SCYL1 (SCY1 like pseudokinase 1)
- SEC13
- SEC23A
- SEC23B
- SEC24A
- SEC24B
- SEC24C
- SEC24D
- SEC31A
- SEC31B
- SGIP1 (SH3GL interacting endocytic adaptor 1)
- SLC18A3 (solute carrier family 18 member A3)
- STON1 (stonin 1)
- STON2 (stonin 2)
- SYNRG (synergin gamma)
- TBC1D5 (TBC1 domain family member 5)
- TMED3 (transmembrane p24 trafficking protein 3)
- VPS11 (VPS11 core subunit of CORVET and HOPS complexes)
- VPS33A (VPS33A core subunit of CORVET and HOPS complexes)

GO term: membrane coat
Any of several different proteinaceous coats that can associate with membranes. Membrane coats include those formed by clathrin plus an adaptor complex, the COPI and COPII complexes, and possibly others. They are found associated with membranes on many vesicles as well as other membrane features such as pits and perhaps tubules.
Identifier: GO:0030117
Parent terms: is a membrane protein complex; part of cytoplasm; part of coated membrane
Child terms with annotated genes: clathrin coat (46); AP-type membrane coat adaptor complex (39); vesicle coat (52)
